Barrett Esophagus
Homo sapiens, Enrichr library DisGeNET

Set type: genes associated with a disease
Resource: https://www.disgenet.org

Genes (322):
ACTB, ADIPOR1, ADIPOR2, ADRB2, AFAP1-AS1, AGR2, AICDA, AKAP12, AKR1B10, AKR1C2, ALDH1A2, AMACR, AMPD1, ANPEP, ANXA1, APC, APOB, APOBEC1, APRT, ARID1A, ASCC1, ATOH1, ATP12A, ATP2A3, ATP4A,
B3GAT2, BARX1, BCL2, BECN1, BFAR, BMP4, BNC2, BUB1, C9, CAT, CAV1, CCKBR, CCNA2, CCND1, CD1A, CD44, CD55, CDH13, CDH17, CDK2, CDKN2A, CDO1, CDX1, CDX2, CEP72,
CFTR, CKAP4, CRTC1, CRYZ, CTHRC1, CTSD, CTSE, CXCL8, CYLD, CYP17A1, CYP26A1, DAD1, DAPK1, DCC, DCLK1, DCTN6, DDC, DECR1, DEFB1, DKK1, DPP4, EBI3, EGF, EGFR, EIF2B5,
ENG, EPCAM, EPHB4, ERBB2, ERCC2, ESR1, EYA4, FABP6, FAS, FASLG, FASN, FGF1, FGF2, FGFR4, FHIT, FOSL1, FOXF1, FOXP1, FRA16D, FRA5E, FRAXC, FRZB, FUT4, GAST, GATA6,
GDF15, GDF7, GHR, GJC2, GKN1, GNL3, GOLM1, GPBAR1, GPR15, GPX1, GPX2, GPX3, GPX7, GRB7, GSTO1, GSTP1, GZMB, H2AX, HFE, HGF, HIF1A, HMGB1, HNF1A, HOXB6, HOXB7,
HOXB@, HPGDS, HPP1, HPSE, HRAS, HSP90B1, HSPB1, HSPB2, HSPB3, ICAM1, ICAM2, ICAM3, IFI27, IFNA1, IFNA13, IGF1, IGF1R, IGF2, IGF2BP3, IGFBP3, IGFBP7, IL10, IL12B, IL17A, IL18,
IL18R1, IL18RAP, IL2, IL23R, IL6, INHBA, ITGAE, JAG1, JMJD1C, KCNH2, KLF4, KRT14, KRT20, KRT5, LEP, LEPR, LGR5, LIAT1, LINC00208, MAD2L1, MADCAM1, MAL, MAX, MCL1, MDM2,
MGMT, MIR106B, MIR133B, MIR143, MIR145, MIR155HG, MIR17HG, MIR192, MIR196A1, MIR203A, MIR205, MIR21, MIR215, MIR223, MIR25, MIR31, MIR375, MIR502, MIRLET7C, MKI67, MLH1, MMP1, MMP7, MSH2, MSR1,
MSRA, MT-CO2, MTAP, MTR, MUC1, MUC2, MUC3A, MUC4, MUC5AC, MUC6, MUCL1, MXD1, MXI1, MYC, NELL1, NES, NET1, NFKB1, NME1, NOTCH1, NOTCH2, NOTCH3, NOX5, NQO1, NR1H4,
NR1I2, OR5V1, OXT, OXTR, PARP1, PCNA, PDCD1LG2, PDCD4, PGC, PIK3CA, PIK3CB, PITX1, PKP1, POTEF, PPARG, PPIE, PROM1, PSMD9, PTGER2, PTGES, PTGS1, PTGS2, QRSL1, RABEP2, RBP1,
REG1A, RELA, RFC3, RFX1, RIN2, RMC1, ROCK2, RPE65, RPRM, RTRAF, RUNX3, S100A4, S100A7, S100A9, S1PR1, SAFB, SAGE1, SELENBP1, SEMA6A, SFRP1, SFRP2, SI, SKI, SKIL, SLC10A2,
SLC67A1, SLC9A1, SMAD4, SPAG11A, SPAG11B, SPARC, SPRR2C, SSRP1, SST, STAT3, TAC1, TAS2R13, TBX5, TERT, TFF1, TFF3, TGM2, TICAM2, TIMP1, TMED7, TMED7-TICAM2, TMEFF2, TMOD1, TNC, TNF,
TP53, TP63, TRIB3, TRIM21, TSC1, TSPAN18, TYMP, TYMS, UBE2C, UVRAG, VCAM1, VDR, VEGFA, VIM, WIF1, WNT2, WNT3A, XPR1, XRCC1, ZNF217, ZNF793, ZNRD2
